Organism: Homo sapiens
Source: GenCC gene-disease validity submissions

Genes (1):
- CHMP4B (charged multivesicular body protein 4B): moderate (autosomal dominant, Ambry Genetics); strong (autosomal dominant, Labcorp Genetics (formerly Invitae)) PMID:17701905 PMID:17701915; strong (autosomal dominant, G2P) PMID:10909854 PMID:17701905

Disease: cataract 31 multiple types
Identifier: MONDO:0011547
